GO term: regulation of epithelial to mesenchymal transition involved in endocardial cushion formation
Species: Rattus norvegicus
Database: Gene Ontology annotations
Description: Any process that modulates the frequency, rate or extent of epithelial to mesenchymal transition involved in endocardial cushion formation.
Identifier: GO:1905005
Parent terms: is a regulation of cardiac epithelial to mesenchymal transition
Regulates: regulates epithelial to mesenchymal transition involved in endocardial cushion formation
Child terms with annotated genes: negative regulation of epithelial to mesenchymal transition involved in endocardial cushion formation (1); positive regulation of epithelial to mesenchymal transition involved in endocardial cushion formation (4)
Aspect: biological process
Evidence codes: ISO sequence orthology

Shown not to apply (2):
- Tgfb1 (transforming growth factor, beta 1): involved in, ISO
- Tgfb3 (transforming growth factor, beta 3): involved in, ISO

Further genes annotated to more specific terms (4):
- Eng (endoglin)
- Tgfb2 (transforming growth factor, beta 2)
- Tgfbr1 (transforming growth factor, beta receptor 1)
- Tgfbr2 (transforming growth factor, beta receptor 2)
